Organism: Homo sapiens
Source: Enrichr library GeDiPNet 2023
Set type: genes associated with a disease
Resource: http://gedipnet.bicnirrh.res.in/

Genes (9):
SNCA, SCARB2, PSAP, FBXO11, CHIT1, CLN8, GBA1, ACE, MSH6

Set: Gaucher Disease
